Organism: Mus musculus
Source: CellMarker 2.0
Tissue: Tendon
Condition: normal

Marker genes (1):
- Cd44 (CD44 antigen): experiment (PMID 34996891)

Cell type: Mesenchymal progenitor cell, Tendon
Cell Ontology: CL:0000134
Papers: Single cell analysis reveals inhibition of angiogenesis attenuates the progression of heterotopic ossification in Mkx -/- mice. Bone research 2022 (PMID 34996891)
